# decreased ductal branching in the palatine gland

Organism: Mus musculus
Source: Mouse Genome Informatics, Mammalian Phenotype annotations of single-gene genotypes

fewer branches and distal tips of the vesicles of the palatine gland

Genes whose perturbation gives this phenotype (1):
- Nkx3-1 (NK3 homeobox 1): Nkx3-1<tm1Siz>/Nkx3-1<tm1Siz> PMID:11002344

Identifier: MP:0000616
Synonyms: reduced ductal branching in the palatine gland
Parent terms: is a abnormal palatine gland morphology; is a abnormal salivary gland duct morphology
